Transcription factor: BARX1 (BARX homeobox 1)
Species: Homo sapiens
Database: ChEA3 tissue library, innate immunity
Content: genes co-expressed with the factor in samples of this tissue

Co-expressed genes (300):
SP9, TMTC1, PCDHGA11, PRR32, NKX6-1, XAGE1A, TWIST1, GPC3, TDO2, SMAP2, PINLYP, NBPF4, SPATA31F3, SQLE, RAB11FIP5, CAP1, XAGE1B, DCAF12L1, FOXL2, AGT, UCN2, ROBO4, ZFP69B, OTX1, MAGEB2,
RLF, CTD-2620I22.2, FOXE1, HMGA1P1, NFYC, KNOP1P1, PRR16, INAVA, TTC29, ZMPSTE24, CSPG4P13, KLHL38, SATB2, NT5E, RECK, NKX2-4, C3orf80, RP11-347H15.1, DYNLT5, ADAMTS8, ULBP2, RFX8, MTSS1, COL9A2, SPATA31F2P,
NOMO1, P3H1, PKDCC, YBX1, DMRT2, FOXD1, ZNF280A, YBX1P1, RP11-550F7.1, CITED4, FOXJ3, HMGA1, AR, CYP19A1, DMRT3, BMP8B, SPNS2, SHANK1, CARS1P2, TBX18, SLC22A31, DUSP9, COL6A1, SHOX2, APOC2,
ADCY8, SLC25A24P2, NOS2, RP11-726G23.10, MYEOV, PERP, PCDHGA12, ALX4, SLC39A14, PPT1, PPP1R2P4, PABPC4, RGS16, SPA17, CCL21, TRPM8, PTGS1, VAV3, ZFP69, ERMAP, PPFIBP1, ADAMTS15, AC255361.1, CMYA5, TBX2,
EXO5, NTSR1, CSPG4, RPS6KA2, ISM1, TBX15, IGFBP3, HSPB3, PCDH20, JCAD, NBPF6, ITGA5, TRIT1, LURAP1L, SZT2, RP11-201K10.3, NT5C1A, MFSD2A, ADPRHL1, RP11-685B14.3, ZNF684, FAM216B, PCDHB6, RP5-1052I5.2, MEIOB,
NRG1, CYS1, WIPF3, RGS13, KDM4A, GGTLC4P, PCDHB8, GLUD2, BHLHE22, SYNJ2, TWIST2, MMP8, PDGFRA, FBN2, FAM91A3P, MYLK, DUSP7, EVA1A, KANK2, MSL3B, ISLR, PEX5L, LHX8, MLNR, CCND1,
CCKAR, LRRC3B, DPT, PARVA, FTH1P15, SERPINE2, PCSK9, HSPE1P3, PSG1, HSPB6, TRAM2, PPCS, HSPB7, ATP8B2, ASPN, MAP3K7CL, PAX9, CPXM2, SVEP1, ABCC6, PAMR1, CYP39A1, PCOLCE, NBPF22P, FOXF2,
TSPYL5, ERLIN2, XG, LCE2A, CCL11, EHD2, KCNQ4, ALKAL1, RP11-403I13.9, GABRR2, FMOD, CTPS1, HSPB2, PODN, B4GALT3, CACNA1E, F10, VSIG2, EI24, TGFBR3, COL6A6, PRRX1, MID1IP1, NKX3-2, ABI3BP,
PSG9, DCN, SPATA9, LANCL3, SLC20A1, CD109, WWC2, HAND2, PPIE, RP11-3J10.7, SLC2A1, FGF5, PFKFB4, GNG11, RP11-488L18.4, OMD, CPNE2, RP11-889L3.4, PCM1, ZNF117, NLRP10, KIF17, SPRY2, RTL3, RHBDF1,
FST, DPEP1, SLC20A2, PRAME, NRGN, COX6A1P2, HSPG2, STK10, PSG10P, ENTR1P2, GIPC3, OXCT2, RP11-353N4.5, HMGN2P6, FAP, S100A16, PTPRK, SLC41A1, HDAC9, MARVELD1, OR10A6, C5AR2, PTGFR, PDGFRB, RIMS3,
XRCC1, IRX3, DAZL, SCMH1, SHC1, MFAP4, CDK6, MXRA8, ZNF736P10Y, DENND3, FBXO28, HDGF, WDR26, PSG5, NOMO3, CD248, RP3-342P20.2, DUSP14, MYO1E, RAB17, FBLN1, ZNF697, DDR2, PCSK6, ULBP3,
RP11-488L18.6, TUT7, RARG, COL16A1, ADAM33, MCFD2, HS3ST3A1, TMEM158, HSPB2-C11orf52, NOMO2, SASH1, SOD3, SRF, MMP14, SDC2, OLA1, FAM86B3P, PPARD, ALDH1L2, CHSY1, DLX4, POLR3D, COL15A1, SLC45A3, TMPRSS11F
